# negative regulation of viral life cycle (GO:1903901)

Organism: Homo sapiens
Source: miEAA, GO Annotations indirect mature

microRNAs (79):
hsa-miR-1-3p, hsa-miR-106b-5p, hsa-miR-1184, hsa-miR-1200, hsa-miR-1226-3p, hsa-miR-1249-5p, hsa-miR-1252-5p, hsa-miR-1307-3p, hsa-miR-17-3p, hsa-miR-186-3p, hsa-miR-18a-3p, hsa-miR-18a-5p, hsa-miR-1914-3p, hsa-miR-197-3p, hsa-miR-1976, hsa-miR-218-5p, hsa-miR-26a-5p, hsa-miR-30c-1-3p, hsa-miR-31-3p, hsa-miR-3148, hsa-miR-3200-3p, hsa-miR-320a-3p, hsa-miR-320b, hsa-miR-323a-5p, hsa-miR-324-5p,
hsa-miR-342-5p, hsa-miR-363-5p, hsa-miR-3907, hsa-miR-423-5p, hsa-miR-4299, hsa-miR-4324, hsa-miR-4418, hsa-miR-4456, hsa-miR-4471, hsa-miR-455-3p, hsa-miR-4651, hsa-miR-4662a-3p, hsa-miR-4664-5p, hsa-miR-4668-5p, hsa-miR-4802-3p, hsa-miR-509-3-5p, hsa-miR-509-5p, hsa-miR-5194, hsa-miR-544b, hsa-miR-548ac, hsa-miR-548at-3p, hsa-miR-548ay-3p, hsa-miR-548bb-3p, hsa-miR-548d-3p, hsa-miR-548h-3p,
hsa-miR-548q, hsa-miR-548v, hsa-miR-548z, hsa-miR-570-3p, hsa-miR-6068, hsa-miR-608, hsa-miR-610, hsa-miR-651-3p, hsa-miR-6515-5p, hsa-miR-6737-5p, hsa-miR-6738-5p, hsa-miR-6745, hsa-miR-6747-5p, hsa-miR-6750-5p, hsa-miR-6782-5p, hsa-miR-6783-5p, hsa-miR-6797-5p, hsa-miR-6812-5p, hsa-miR-6819-5p, hsa-miR-6822-5p, hsa-miR-6830-5p, hsa-miR-6845-3p, hsa-miR-6880-5p, hsa-miR-6890-5p, hsa-miR-760,
hsa-miR-7847-3p, hsa-miR-7978, hsa-miR-8059, hsa-miR-876-3p
